Set: nfic
Species: Homo sapiens
Database: Harmonizome dataset GeneRIF Biological Term Annotations
Description: nuclear factor I/C (CCAAT-binding transcription factor). The protein encoded by this gene belongs to the CTF/NF-I family. These are dimeric DNA-binding proteins, and function as cellular transcription factors and as replication factors for adenovirus DNA replication. Alternatively spliced transcript variants encoding different isoforms have been described for this gene. [provided by RefSeq, Oct 2011] (NCBI Entrez Gene Database, 4782)
Set type: biological term
Association: gene-biological term associations from literature-supported statements describing functions of genes
Measurement: association by literature curation

Genes (4):
NFIB, SCT, CDK1, NFIC
